# SNHG1

Organism: Homo sapiens
Source: miEAA, NPInter mature

microRNAs (166):
hsa-miR-320c hsa-miR-367-3p hsa-miR-548c-3p hsa-miR-7-2-3p hsa-miR-381-3p hsa-miR-410-3p hsa-miR-186-3p hsa-miR-499a-3p hsa-miR-30e-3p hsa-miR-125b-5p hsa-miR-892c-3p hsa-miR-338-3p hsa-miR-431-5p hsa-miR-346 hsa-miR-520d-5p hsa-miR-152-3p hsa-miR-1249-3p hsa-miR-23b-3p hsa-miR-199b-5p hsa-miR-409-5p hsa-miR-4429 hsa-miR-15b-5p hsa-miR-485-3p hsa-miR-92b-3p hsa-miR-1912-3p
hsa-miR-1271-3p hsa-miR-22-3p hsa-miR-199a-5p hsa-miR-543 hsa-miR-4768-3p hsa-miR-1298-5p hsa-miR-16-1-3p hsa-miR-4735-5p hsa-miR-874-3p hsa-miR-340-5p hsa-miR-4782-5p hsa-miR-145-3p hsa-miR-135b-5p hsa-miR-216a-3p hsa-miR-582-3p hsa-miR-5590-3p hsa-miR-4458 hsa-miR-193b-3p hsa-miR-302b-3p hsa-miR-450a-1-3p hsa-miR-384 hsa-miR-154-3p hsa-miR-7153-5p hsa-miR-296-3p hsa-miR-3064-3p
hsa-miR-223-3p hsa-miR-25-3p hsa-miR-486-3p hsa-miR-335-3p hsa-miR-96-5p hsa-miR-760 hsa-miR-323a-3p hsa-miR-3681-3p hsa-miR-379-3p hsa-miR-495-3p hsa-miR-182-3p hsa-miR-3529-5p hsa-miR-320d hsa-miR-221-3p hsa-miR-4789-3p hsa-miR-181b-3p hsa-miR-4676-3p hsa-miR-23c hsa-miR-202-3p hsa-miR-103a-2-5p hsa-miR-10b-3p hsa-miR-532-3p hsa-miR-19b-1-5p hsa-miR-195-3p hsa-miR-365b-3p
hsa-miR-3129-5p hsa-miR-489-3p hsa-miR-668-3p hsa-miR-654-3p hsa-miR-370-3p hsa-miR-18b-5p hsa-miR-208b-3p hsa-miR-382-5p hsa-miR-93-3p hsa-miR-526b-3p hsa-miR-149-3p hsa-miR-130a-3p hsa-miR-3155a hsa-miR-433-3p hsa-miR-142-3p hsa-miR-877-3p hsa-miR-217-5p hsa-miR-4463 hsa-miR-143-3p hsa-miR-497-3p hsa-miR-208a-3p hsa-miR-493-5p hsa-miR-205-5p hsa-miR-6088 hsa-miR-4262
hsa-miR-362-5p hsa-miR-30d-3p hsa-miR-376a-3p hsa-miR-3139 hsa-miR-185-3p hsa-miR-371a-3p hsa-miR-519d-3p hsa-miR-342-3p hsa-miR-6504-3p hsa-miR-488-3p hsa-miR-224-5p hsa-miR-196b-3p hsa-miR-506-3p hsa-miR-376b-3p hsa-miR-377-3p hsa-miR-376c-3p hsa-miR-20b-3p hsa-miR-329-3p hsa-miR-330-3p hsa-miR-487a-3p hsa-miR-328-3p hsa-miR-365a-3p hsa-miR-27b-3p hsa-miR-424-5p hsa-miR-28-3p
hsa-miR-3127-3p hsa-miR-5688 hsa-miR-503-3p hsa-miR-23a-3p hsa-miR-106b-3p hsa-miR-326 hsa-miR-5195-3p hsa-miR-494-3p hsa-miR-4500 hsa-miR-6884-5p hsa-miR-708-3p hsa-miR-125a-3p hsa-miR-302d-3p hsa-miR-670-5p hsa-miR-425-5p hsa-miR-302a-3p hsa-miR-520f-3p hsa-miR-375-3p hsa-miR-363-5p hsa-miR-92a-1-5p hsa-miR-129-2-3p hsa-miR-129-5p hsa-miR-18a-3p hsa-miR-146a-3p hsa-miR-4319
hsa-miR-10a-3p hsa-miR-372-3p hsa-miR-6503-3p hsa-miR-140-3p hsa-miR-590-3p hsa-miR-146b-5p hsa-miR-200a-5p hsa-miR-300 hsa-miR-665 hsa-miR-4770 hsa-miR-320b hsa-miR-141-3p hsa-miR-6835-3p hsa-miR-31-5p hsa-miR-106a-3p hsa-miR-9-5p
